Set: cushing's syndrome
Species: Homo sapiens
Database: Harmonizome dataset DISEASES Text-mining Gene-Disease Association Evidence Scores
Description: An adrenal gland hyperfunction that is caused by overactivity of the adrenal cortex caused by a tumor of the pituitary gland. (Human Disease Ontology, DOID_12252)
Set type: disease
Association: gene-disease associations from automated text-mining of biomedical literature
Measurement: association by text-mining

Genes (126):
- POMC (proopiomelanocortin)
- CRH (corticotropin releasing hormone)
- NR3C1 (nuclear receptor subfamily 3 group C member 1)
- SST (somatostatin)
- PRKAR1A (protein kinase cAMP-dependent type I regulatory subunit alpha)
- PRL (prolactin)
- HSD11B1 (hydroxysteroid 11-beta dehydrogenase 1)
- PDE11A (phosphodiesterase 11A)
- HSD3B1 (hydroxy-delta-5-steroid dehydrogenase, 3 beta- and steroid delta-isomerase 1)
- TRH (thyrotropin releasing hormone)
- REN (renin)
- GHRH (growth hormone releasing hormone)
- INS (insulin)
- GIPR (gastric inhibitory polypeptide receptor)
- ARMC5 (armadillo repeat containing 5)
- GIP (gastric inhibitory polypeptide)
- SERPINA6 (serpin family A member 6)
- CYP11B1 (cytochrome P450 family 11 subfamily B member 1)
- HSD11B2 (hydroxysteroid 11-beta dehydrogenase 2)
- CYP11B2 (cytochrome P450 family 11 subfamily B member 2)
- PRKACA (protein kinase cAMP-activated catalytic subunit alpha)
- CYP21A2 (cytochrome P450 family 21 subfamily A member 2)
- PDE8B (phosphodiesterase 8B)
- SSTR5 (somatostatin receptor 5)
- SULT2A1 (sulfotransferase family 2A member 1)
- MEN1 (menin 1)
- IGF1 (insulin like growth factor 1)
- AVPR1B (arginine vasopressin receptor 1B)
- SSTR2 (somatostatin receptor 2)
- AVP (arginine vasopressin)
- GNRH1 (gonadotropin releasing hormone 1)
- MC2R (melanocortin 2 receptor)
- PRKCA (protein kinase C alpha)
- CALCA (calcitonin related polypeptide alpha)
- SSTR1 (somatostatin receptor 1)
- GNAS (GNAS complex locus)
- BGLAP (bone gamma-carboxyglutamate protein)
- CHGA (chromogranin A)
- LEP (leptin)
- SYP (synaptophysin)
- HSD17B6 (hydroxysteroid 17-beta dehydrogenase 6)
- CRHBP (corticotropin releasing hormone binding protein)
- NR3C2 (nuclear receptor subfamily 3 group C member 2)
- GCG (glucagon)
- GHRL (ghrelin and obestatin prepropeptide)
- GAST (gastrin)
- GH1 (growth hormone 1)
- HSD3B2 (hydroxy-delta-5-steroid dehydrogenase, 3 beta- and steroid delta-isomerase 2)
- ENO2 (enolase 2)
- CORT (cortistatin)
- GHSR (growth hormone secretagogue receptor)
- AVPR1A (arginine vasopressin receptor 1A)
- CYP3A4 (cytochrome P450 family 3 subfamily A member 4)
- SCG5 (secretogranin V)
- SHBG (sex hormone binding globulin)
- VWF (von Willebrand factor)
- GHR (growth hormone receptor)
- SSTR4 (somatostatin receptor 4)
- PTH (parathyroid hormone)
- SNHG29 (small nucleolar RNA host gene 29)
- CRHR1 (corticotropin releasing hormone receptor 1)
- ALPG (alkaline phosphatase, germ cell)
- ALPP (alkaline phosphatase, placental)
- ALPL (alkaline phosphatase, biomineralization associated)
- F8 (coagulation factor VIII)
- MC4R (melanocortin 4 receptor)
- LHCGR (luteinizing hormone/choriogonadotropin receptor)
- IGF2 (insulin like growth factor 2)
- CYP17A1 (cytochrome P450 family 17 subfamily A member 1)
- SNED1 (sushi, nidogen and EGF like domains 1)
- MC3R (melanocortin 3 receptor)
- UFC1 (ubiquitin-fold modifier conjugating enzyme 1)
- CYP2B6 (cytochrome P450 family 2 subfamily B member 6)
- TP53 (tumor protein p53)
- CYB5A (cytochrome b5 type A)
- FDX1 (ferredoxin 1)
- SMUG1 (single-strand-selective monofunctional uracil-DNA glycosylase 1)
- NPS (neuropeptide S)
- PGR (progesterone receptor)
- NPPA (natriuretic peptide A)
- VIP (vasoactive intestinal peptide)
- PPARG (peroxisome proliferator activated receptor gamma)
- TSC22D3 (TSC22 domain family member 3)
- NPY (neuropeptide Y)
- BMP4 (bone morphogenetic protein 4)
- MGP (matrix Gla protein)
- AGRP (agouti related neuropeptide)
- CLASP2 (cytoplasmic linker associated protein 2)
- INHA (inhibin subunit alpha)
- MRGPRX2 (MAS related GPR family member X2)
- PRKAR2B (protein kinase cAMP-dependent type II regulatory subunit beta)
- F10 (coagulation factor X)
- PCSK2 (proprotein convertase subtilisin/kexin type 2)
- TXN2 (thioredoxin 2)
- GAL (galanin and GMAP prepropeptide)
- PCSK1 (proprotein convertase subtilisin/kexin type 1)
- IL6 (interleukin 6)
- ALB (albumin)
- PPIG (peptidylprolyl isomerase G)
- DRD2 (dopamine receptor D2)
- TXNIP (thioredoxin interacting protein)
- HDAC2 (histone deacetylase 2)
- PRKAR1B (protein kinase cAMP-dependent type I regulatory subunit beta)
- PGK1 (phosphoglycerate kinase 1)
- RET (ret proto-oncogene)
- FOXRED1 (FAD dependent oxidoreductase domain containing 1)
- INSR (insulin receptor)
- PLG (plasminogen)
- SSR2 (signal sequence receptor subunit 2)
- LPL (lipoprotein lipase)
- NR5A1 (nuclear receptor subfamily 5 group A member 1)
- TBC1D1 (TBC1 domain family member 1)
- LIFR (LIF receptor subunit alpha)
- POR (cytochrome p450 oxidoreductase)
- TM4SF5 (transmembrane 4 L six family member 5)
- MKI67 (marker of proliferation Ki-67)
- SUDS3 (SIN3A corepressor complex component SDS3)
- KCNJ5 (potassium inwardly rectifying channel subfamily J member 5)
- COL1A2 (collagen type I alpha 2 chain)
- MLANA (melan-A)
- F3 (coagulation factor III, tissue factor)
- SSTR3 (somatostatin receptor 3)
- CREB1 (cAMP responsive element binding protein 1)
- SERPINC1 (serpin family C member 1)
- CEL (carboxyl ester lipase)
- LRRC25 (leucine rich repeat containing 25)
